Organism: Homo sapiens
Source: Harmonizome dataset DisGeNET Gene-Disease Associations
Set type: disease
Association: gene-disease associations curated from genetic association studies
Measurement: genetic association by data aggregation from genome-wide association and other genetic association studies

Genes (11):
ADAMTS13 ADRM1 F11 HLA-DRB1 IFIH1 IL10 JAK2 KLK4 LYZ RBM45 TNF

Gene set: Petechiae
Petechiae are pinpoint-sized reddish/purple spots, resembling a rash, that appear just under the skin or a mucous membrane when capillaries have ruptured and some superficial bleeding into the skin has happened. This term refers to an abnormally increased susceptibility to developing petechiae. (Human Phenotype Ontology, HP_0000967)
Link: https://www.disgenet.org/browser/0/1/0/C0031256
